Gene set: Adrenal cancer
Species: Homo sapiens
Database: Enrichr library Rare Diseases AutoRIF Gene Lists
Set type: genes associated with a disease
Resource: https://amp.pharm.mssm.edu/geneshot/

Genes (106):
ACCS ACE ACR AFP AIP AKR1C3 ALK ANG APC ARMC5 ATP1A1 ATP2B3 BAD BAX BCR BRAF C3 CACNA1D CASP3 CD34 CD4 CD99 CDKN1B CDKN2A CEACAM5
CGA CRH CRP CTLA4 CTNNB1 CXCR4 CYP11A1 CYP11B1 CYP11B2 CYP17A1 CYP19A1 CYP21A2 CYP3A4 DST EGFR EPAS1 ERBB2 FH GAN GNAS HIF1A HP HRAS HSD17B2 HSD3B1
HSD3B2 IGF1R IGF2 INHA ITCH KCNJ5 KIT KRAS KY MARCO MC2R MEN1 MKI67 MSC MTOR MYC MYCN NF1 NODAL NR0B1 NR3C1 NR4A2 NR5A1 PAX8 PDCD1
PDE11A PDE8B PGLS POLE POLI POMC POR PRKACA PRKAR1A PTEN PTGS2 PTH REN RET RHO SDHA SDHAF2 SDHB SDHC SDHD SF1 SHBG SRD5A2 STAR TERT
TMEM127 TNF TP53 TYR VHL VIP
